curcumin
Homo sapiens, DSigDB

Evidence: ChEMBL activity

Targets (8):
- ALDH1A1 (aldehyde dehydrogenase 1 family member A1): Potency 8912.5 nM; Potency 28183.8 nM
- BAZ2B (bromodomain adjacent to zinc finger domain 2B): Potency 39810.7 nM
- CYP3A4 (cytochrome P450 family 3 subfamily A member 4): Potency 12589.3 nM
- HPGD (15-hydroxyprostaglandin dehydrogenase): Potency 14125.4 nM
- HSD17B10 (hydroxysteroid 17-beta dehydrogenase 10): Potency 3981.1 nM
- KDM4E (lysine demethylase 4E): Potency 35481.3 nM
- MAPK1 (mitogen-activated protein kinase 1): Potency 31622.8 nM
- MAPT (microtubule associated protein tau): Potency 3548.1 nM; Potency 12589.3 nM; Potency 22387.2 nM
